# NCI-H2804

Organism: Homo sapiens
Source: Harmonizome dataset Klijn et al., Nat. Biotechnol., 2015 Cell Line Gene Mutation Profiles
Set type: cell line
Association: gene-cell line associations by mutation of gene in cell line
Measurement: single nucleotide polymorphism by microarray

cell line derived from lung (Klijn et al., Nat. Biotechnol., 2015)

Genes (69):
EP400, ABCB6, MXD3, CREBRF, ZNF518A, RTKN, MCUB, SEMA4D, URI1, KMT2A, DOCK6, SLC25A19, PPP1R3B, ZNF236, OSGIN2, KHDC1, COL18A1, POLQ, RICTOR, TJP2, OTUD7B, EEPD1, ALDH3B2, TM9SF4, BRD2,
NOTCH3, IRX5, ALDH3B1, MYLIP, ACACA, TP53, BRF2, FASTKD3, KIF4B, ZFYVE9, DISP1, UQCR11, PPAN-P2RY11, FAM120A2P, P2RY11, C19orf33, DDX46, NAB2, CCNK, WWTR1, ANKRD39, EIF4G1, SCN3A, SRRM2, CCDC112,
KRABD3, THBS1, HEXD, USP35, VPS13B, HDGFL2, BPTF, HCN3, HOXD4, ABI1, CFAP45, ARHGEF16, TRIO, FEN1, SEMA4B, POLR1B, SWAP70, DYSF, PPARGC1A
